adult fruitless aSG-a neuron
Drosophila melanogaster, Alliance of Genome Resources curated wild-type expression

Adult fruitless neuron of the aSG-a cluster, which consists of approximately 10 neurons (Cachero et al., 2010).

Identifier: FBbt:00110447
Synonyms: aSG-a neuron; fru-aSG-a
Parent terms: is a fruitless expressing neuron; is a gnathal ganglion neuron; is a adult CNS neuron

Genes expressed here (1):
- fru (fruitless): (adult stage, in situ reporter) PMID:20832311
